Organism: Homo sapiens
Source: ChEA3 tissue library, prostate
Content: genes co-expressed with the factor in samples of this tissue

Co-expressed genes (300):
RP11-459D22.1, CLDN2, PATE1, KCNJ16, POU3F3, CRISP1, ASTL, PAX8, PAX2, SEMG2, PATE3, SEMG1, CYP4F8, KLHL14, PNMT, NDFIP1P1, PATE2, C3orf36, AQP2, ACSL6, RPL7L1P3, PALM3, MFSD2A, CTB-127M13.1, RP3-342P20.2,
PIK3C2G, MUC6, PKD1L2, TBX2, KCNC3, SLCO2A1, RPL17P46, RP1-300I2.2, SIM1, MCF2, CYSLTR2, PATE4, RHEX, SLC26A3, TMEM114, COX6CP18, RP13-644M16.5, EDDM3A, TRPM3, RPS3AP46, PDK4, CELF4, AC092066.6, ANO1, MTHFD2P1,
PDGFA, COX5BP2, RHOBTB2, KLLN, MTND2P23, HOXB8, CHST5, SCUBE1, FGF8, MSX1, CD47, GPR85, HMGN1P14, WWC3, PPM1N, NIFKP4, AC004386.4, MTCYBP23, PLEKHA3, OVCH1, GPM6A, RP11-93O17.2, PCDH9, SINHCAFP3, RP11-113I24.1,
LRTM1, WNT9B, NRXN3, RP11-43P5.1, GCM1, AQP7P5, KCNJ3, MTND5P32, RAD54L2, SLC25A48, KCNJ15, DPPA4, ADGRD2, PARD6B, SLC16A12, NCALD, AL137164.1, GS1-165B14.2, SPG7, RPGRIP1, PAK3, STAG2, CLEC4GP1, PHACTR1, RAB11FIP2,
STAC2, SNX22, PPARA, RP11-354K4.1, CEBPZOS, RNASEH2B, SOX11, PTGIR, ABC7-42418200C9.1, PRRG3, MAFF, ZNF90, CELF5, DPP6, FAM9C, LCMT2, SYT14, CTD-2062F14.2, SLC13A2, SHOX, CTD-2026D20.3, KIAA1549, CCBE1, ZFHX4, FAM107B,
AC008686.1, NABP1, CADM1, RP11-325O24.5, TMEM132C, DAAM2, ZNF788P, PCDHB1, GLIS3, KRTAP5-4, PSMA6P2, BTBD9, AC111200.2, SULT1A1, RP11-44D5.1, BCDIN3D, EFR3B, HS3ST3B1, PIP, CTC-479C5.12, ZNF688, SLC28A2, RP1-296G17.3, TRPC6, ITFG2,
NR1I3, APOBR, SLC2A9, RP11-350G24.2, GABBR2, SNAP25, AL354828.1, TBCAP3, PGBD4, RP11-90O23.1, PXYLP1, MTND4P30, DUX4L50, EFCAB10, RP11-1016B18.1, STAG3L2, SPINK2, SLC5A10, SPRY3, DNAJC17, SREK1, AC013474.4, GCNT4, PURA, RP11-24B13.2,
ZNF791, SLITRK5, ADAMTS5, CTD-2090I13.3, ARMCX4, SLC60A2P1, RP11-480O10.2, FOXH1, SLC22A9, TRIM72, HOATZ, RP11-1109M24.14, TMEM101, ZG16, TRMT9B, MRO, SLC13A1, NIPA2P2, BRD7P2, LRAT, PCDHGA10, ELAVL3, ABHD1, POLR1G, PRR23C,
RP11-734E19.1, CRLF2, CENATAC, RP5-928E24.4, EMILIN3, LYPD5, RP11-434D2.9, DCUN1D3, AIPL1, AGGF1P8, USP8, C2orf81, DLEC1, CNDP1, DDX25, SHCBP1L, BRICD5, SIX3, TRIML2, IQCN, RP11-583F2.1, P2RX3, RP11-628J14.1, RPL13AP6, KNOP1P4,
TEKT3, MYOG, CDHR4, TBCAP2, ZNF414, SPDYE7P, GRK4, LL0XNC01-131B10.2, NEUROD2, LRRC19, RP11-315D16.2, CCL15, ADTRP, SRPK2P1, ARHGEF40, RP11-10G12.2, C5orf63, FAM185BP, OR1L4, FAM76A, KCNQ1, SUN3, RNF150, GS1-309P15.4, RP11-23E10.4,
CPEB3, RP3-403A15.5, YIPF4, DNAAF1, RPL12P27, SERPINB10, PSMD10P2, ZNF26, GUSBP5, NQO2, AMD1P4, MTND2P12, MGC2752, PCSK1, RP11-820K3.2, ADAM5, RP4-569D19.5, LIPG, RRN3P3, PSG2, AC068044.1, DEGS2, ENPP3, RPL21P122, HMGN1P37,
DGCR6, GBP1P1, SNRNP35, TMEM239, NPM1P40, SLC60A2, RP4-785G19.2, EIF5B, NPM1P4, SRP72P1, ZNF257, GDPGP1, AC129778.2, CSTL1, ZNF674, RMND5B, TRMT10B, POLD4, DSTYK, FAM221B, ZNF611, ANKRD19P, SLC2A11, HTATSF1P1, MESD

Transcription factor: EMX2 (empty spiracles homeobox 2)
